# hyperthyroidism

Organism: Homo sapiens
Source: Harmonizome dataset GeneRIF Biological Term Annotations
Set type: biological term
Association: gene-biological term associations from literature-supported statements describing functions of genes
Measurement: association by literature curation

A thyroid gland disease that involves an over production of thyroid hormone. (Human Disease Ontology, DOID_7998)

Genes (28):
TNFSF13B GHRL TG RETN IL18 ABCB1 TSHR CPB2 IL6 CHGA IGFBP1 THRB FCRL3 CGA SLC2A3 NAMPT IFNG IGF1 TNF CD40 FGF23 THRA SERPINE1 NUCB2 CTLA4
CASQ2 LMOD1 SLC2A4
